infantile liver failure syndrome 1
Homo sapiens, GenCC gene-disease validity submissions

Identifier: MONDO:0024568

Genes (1):
- LARS1 (leucyl-tRNA synthetase 1): strong (autosomal recessive, Labcorp Genetics (formerly Invitae)) PMID:22607940 PMID:25917789; supportive (autosomal recessive, Orphanet) PMID:22607940; strong (autosomal recessive, PanelApp Australia) PMID:22607940 PMID:28774368
